Organism: Xenopus tropicalis
Source: Gene Ontology annotations
Aspect: molecular function
Evidence codes: IBA biological aspect of ancestor; IEA electronic annotation; ISS sequence or structural similarity

Genes annotated directly (4):
- crip1 (cysteine-rich protein 1 (intestinal)): enables, ISS; IBA
- sirt5 (sirtuin 5): enables, ISS; IEA
- apip (APAF1 interacting protein): enables, ISS; IEA
- litaf (lipopolysaccharide-induced TNF factor): enables, ISS; IBA

Genes annotated directly: enables, IEA (737):
aars1 aars2 accsl2 adamts1 adamts15 adamts20 adamts5 adamts8 adamts9 adat2 aebp1 afg3l1 afg3l2 agbl1 agbl2 agbl3 agbl4 agbl5 agtpbp1 aicda anapc11 ankib1 anpep aopep apex2
ar arih2 ark2c armh1 astl astl2a astl2b astl2c astl2d astl2d.2 astl2d.3 astl2d.4 astl2d.5 astl2f astl2g astl3a astl3a.3 astl3b.2 astl3b.4 astl3c atxn7l3 bhmt blvra bmp1 bptf
brap brca1 c6h5orf22 ca1 ca10 ca11 ca12 ca13 ca14 ca2 ca3 ca4.2 ca5a ca6 ca7 ca8 ca9 cda cdadc1 churc1 ciz1 cnbp coq4 cpa1 cpa3
cpa6 cpb1 cpb2 cpd cpe cpm cpn1 cpo cpo.2 cpo.4 cpsf4 cpsf4l cpxm1 cpxm2 cpz crebbp cryz cul9 cxxc1 cxxc4 dbf4 dbf4b dctd ddx41 dmd.3
dnajc21 dnlz dnmt1 dnpep dpp3 drp2 dtna dtnb dtx1 dtx2 dtx4 ears2 ehmt1 ehmt2 enpep enpp2 ep300 erap1 ereg eri2 esr1 esr2 esrra esrrb esrrg
esrrgr fbxl19 fbxo11 fbxo30 fbxo40 fbxo43 fntb galt gata1 gata2 gata3 gata4 gata5 gata6 gatad1 gatad2b gtf2h2 herc2 hltf hnf4a hnf4b hnf4g huwe1 ighmbp2 kat7
kcmf1 kdm1b kdm2a kdm2b kmt2a kmt2b krcc1 l3mbtl1 l3mbtl2 l3mbtl3 lhx1 lhx3 lhx4 lhx5 lig3 lin28a lin28b lmcd1 lnpep LOC100485004 LOC100485429 LOC100485658 LOC100485752 LOC100486443 LOC100486588
LOC100486775 LOC100487072 LOC100487777 LOC100487921 LOC100488000 LOC100488099 LOC100488231 LOC100488459 LOC100488592 LOC100488711 LOC100488861 LOC100489068 LOC100489379 LOC100489535 LOC100489571 LOC100489639 LOC100489697 LOC100489703 LOC100489735 LOC100489842 LOC100489864 LOC100490328 LOC100490370 LOC100490809 LOC100490835
LOC100491015 LOC100491025 LOC100491133 LOC100491214 LOC100491243 LOC100491349 LOC100491521 LOC100491547 LOC100491764 LOC100491920 LOC100491979 LOC100492142 LOC100492977 LOC100493150 LOC100493468 LOC100493912 LOC100493962 LOC100494300 LOC100494464 LOC100494585 LOC100494601 LOC100494780 LOC100495147 LOC100495443 LOC100495722
LOC100495885 LOC100495931 LOC100496194 LOC100496280 LOC100496318 LOC100496627 LOC100496745 LOC100497860 LOC100498172 LOC100498266 LOC100498468 LOC101730305 LOC101730417 LOC101730673 LOC101730948 LOC101730950 LOC101731211 LOC101731288 LOC101731350 LOC101731804 LOC101732105 LOC101732446 LOC101732705 LOC101732841 LOC101733107
LOC101733112 LOC101733644 LOC101733728 LOC101733980 LOC101734035 LOC101734042 LOC101734075 LOC101734307 LOC101734457 LOC101734612 LOC101734678 LOC101734683 LOC105945218 LOC105945624 LOC105945670 LOC105945805 LOC105945814 LOC105945919 LOC105946018 LOC105946032 LOC105947074 LOC105947078 LOC105947369 LOC105947537 LOC105947556
LOC105948353 LOC108644447 LOC108644458 LOC108644814 LOC108644876 LOC108645149 LOC108645161 LOC108645227 LOC108645256 LOC108645259 LOC108645355 LOC108645586 LOC108645679 LOC108646161 LOC108647387 LOC108647431 LOC116406494 LOC116406730 LOC116406792 LOC116406862 LOC116406901 LOC116406939 LOC116406940 LOC116406954 LOC116406957
LOC116407075 LOC116407504 LOC116407558 LOC116407559 LOC116407615 LOC116407620 LOC116407621 LOC116407661 LOC116407673 LOC116407912 LOC116407931 LOC116407934 LOC116407940 LOC116407952 LOC116407978 LOC116408003 LOC116408047 LOC116408205 LOC116408230 LOC116408231 LOC116408232 LOC116408234 LOC116408235 LOC116408236 LOC116408237
LOC116408238 LOC116408241 LOC116408242 LOC116408243 LOC116408245 LOC116408247 LOC116408358 LOC116408360 LOC116408361 LOC116408362 LOC116408363 LOC116408364 LOC116408365 LOC116408366 LOC116408409 LOC116408605 LOC116408624 LOC116408897 LOC116408899 LOC116408935 LOC116408941 LOC116409443 LOC116409444 LOC116409445 LOC116409540
LOC116410219 LOC116410254 LOC116410406 LOC116410477 LOC116410487 LOC116410520 LOC116410870 LOC116410896 LOC116410983 LOC116411055 LOC116411056 LOC116411112 LOC116411465 LOC116411480 LOC116411521 LOC116411595 LOC116411644 LOC116411687 LOC116412246 LOC116412356 LOC116412422 LOC116412608 lta4h ltn1 lvrn
map3k1 marchf1 marchf10 marchf11 marchf2 marchf3 marchf4 marchf5 marchf6 marchf7 marchf8 marchf9 matr3 mbd1 mbtd1 mcph1 mep1a mep1b MGC147490 MGC75760 MGC79670 mib1 mib2 mid1 mid1l2
mid2 mmp1 mmp11 mmp13 mmp13l mmp14 mmp15 mmp16 mmp17 mmp19 mmp19l mmp2 mmp20 mmp21 mmp21l mmp23b mmp24 mmp25 mmp28 mmp3 mmp7 mmp8 mmp9 mmp9.2 morc1
morc2 morc3 morc3.2 morc3.3 morc3.4 mpi msrb3 mtr myt1 myt1l nanos1 nanos3 napepld nbr1 neil1 neil2 neil3 nfx1 nfxl1 noazfp npepps nr1d1 nr1d2 nr1h2 nr1h4
nr1h5 nr1i2 nr1i3 nr2c1 nr2c2 nr2e1 nr2e3 nr2f1 nr2f2 nr2f5 nr2f6 nr3c1 nr3c2 nr4a1 nr4a2 nr4a3 nr5a1 nr5a2 nr6a1 nsmce2 otud7a otud7b parp1 parp2 pex10
pex12 pex2 pglyrp1 pglyrp1l pglyrp2 pgr phc1 phc2 phc3 pias1 pias2 pias3 pias4 pole polr1h polr2i polr2k polr2l polr3k post14 post2 ppara ppard pparg prickle1
prickle2 prickle3 prkca prkcb prkcg pter ptgr3 rabgef1 rabggta rag1 rara rarb rarg rbbp6 rbm20 rbm4b rbx1 rchy1 rchy1l recql4 rnf139 rnf14.2 rnf14.3 rnf14.4 rnf14.5
rnf144a rnf144b rnf145 rnf145l rnf146 rnf151 rnf19a rnf19b rnf207 rnf217 rnf24 rnf31 rnf4 rnf7 rnpep rnpepl1 rora rorb rorb.2 rtn4ip1 rxra rxrb rxrg sec23b setdb1
setdb2 setmar sf1 sf3a2 sf3a3 siah1 siah2 sirt2 sirt4 snrpc sobp sord spg7 sqstm1 srek1ip1 srsf7 st18 supt4h1 suv39h2 tada2a tada2b tcea1 tcea3 tet2 thra
thrb tiparp tll1 tll2l tmem276 top3a traf1 traf2 traf3 traf4 traf5 traf6 traf7 trhde trim13 trim14 trim16 trim2 trim21 trim23 trim24 trim27 trim28 trim29 trim3
trim32 trim33 trim36 trim37 trim39l trim39l.3 trim44 trim45 trim50 trim54 trim55 trim59 trim61 trim62 trim63 trim66 trim67 trim69 trim69.2 trim71 trim72 trim9 trip12 trip4 trps1
tut4 tut7 ubr1 ubr2 ubr3 ubr4 ubr5 ubr7 upf1 usp13 usp20 usp22 usp3 usp39 usp44 usp45 usp49 usp5 utrn vat1 vat1l vdr wbp4 XB29079302 XB5729271
XB5729975 XB5759442 XB5762393 XB5765006 XB5765667 XB5772270 XB5783657 XB5793597 XB5796700 XB5797209 XB5836359 XB5836481 XB5917669 XB5949052 XB5949753 XB5950266 XB5957862 XB5960628 XB5998702 xnf7 zbbx zc3hc1 zcchc10 zcchc14 zcchc17
zcchc2 zcchc24 zcchc7 zcchc8 zcchc9 zcrb1 zcwpw1 zdbf2 zfand1 zfand2a zfand2b zfand3 zfand4 zfand5 zfand6 zfhx2 zfhx3 zfhx4 zfr zglp1 zgrf1 zmat2 zmat3 zmat4 zmat5
zmiz1 zmiz2 zmym2 zmym3 zmym4 zmynd11 zmynd8 znf276 znf318 znf346 znf385a znf385b znf385c znf385d znf407 znf512b znf593 znf622 znf638 znf830 znfx1 znhit1 znhit2 znhit3 znhit6
zpr1 zranb3 zswim1 zswim3 zswim4 zswim5 zswim6 zswim7 zswim8 zswim9 zzef1 zzz3

Genes annotated directly: enables, IEA; IBA (16):
adh1, adh1a, adh1b, adh1c, adh4, adh5, adh6, adh7, gda, LOC100486839, polr2l.2, rps29, sec24a, sec24b, sec24c, sec24d

Genes annotated directly: enables, IEA; ISS (7):
arih1, sec23a, tes, tet3, usp16, usp33, zcchc4

Genes annotated directly: enables, ISS (9):
- ada (adenosine deaminase)
- egr1 (early growth response 1)
- kdm7a (lysine (K)-specific demethylase 7A)
- lactb2 (lactamase beta 2)
- rgn (regucalcin)
- sap30l (SAP30-like)
- thap11 (THAP domain containing 11)
- uba5 (ubiquitin like modifier activating enzyme 5)
- wt1 (WT1 transcription factor)

Genes annotated directly: enables, IBA (16):
arhgdig, rabif, LOC100491292, dhx58, cdip1, qpct, bkgd, rigi, czib, ifih1, qpctl, litafd, LOC101730868, tmem163, zng1b, LOC101734738

GO term: zinc ion binding
Binding to a zinc ion (Zn).
Identifier: GO:0008270
Synonyms: zinc binding; Zn binding
Parent terms: is a transition metal ion binding
